# NAD-cap decapping

Organism: Homo sapiens
Source: Gene Ontology annotations
Aspect: biological process
Evidence codes: IBA biological aspect of ancestor; IDA direct assay; IEA electronic annotation

Cleavage of the 5'-NAD-cap of an RNA. The NAD-cap is present at the 5'-end of some RNAs in both bacetria and eukaryotes. While it promotes RNA stability in bacteria, it promotes RNA decay in eukaryotes.

Genes annotated directly (3):
- DXO (decapping exoribonuclease): involved in, IDA PMID:28283058; IDA PMID:31101919; IBA
- NUDT12 (nudix hydrolase 12): involved in, IDA PMID:31101919; IDA PMID:31875550; IEA
- NUDT16 (nudix hydrolase 16): involved in, IDA PMID:32432673

Identifier: GO:0110155
Parent terms: is a RNA decapping
